Organism: Homo sapiens
Source: Probes & Drugs

Targets (5):
- CA2 (carbonic anhydrase 2): biochemical pActivity 6.62
- ALDH1A1 (aldehyde dehydrogenase 1 family member A1): biochemical pActivity 4.6
- AMPC: biochemical pActivity 4.4
- ALPL (alkaline phosphatase, biomineralization associated): biochemical pActivity 4.56
- IAP: biochemical pActivity 5.53

Compound: PD217290
